Organism: Homo sapiens
Source: miEAA, NPInter mature

microRNAs (46):
hsa-miR-224-3p, hsa-miR-1179, hsa-miR-514b-3p, hsa-miR-4309, hsa-miR-450b-3p, hsa-miR-1231, hsa-miR-33b-3p, hsa-miR-654-3p, hsa-miR-16-2-3p, hsa-miR-130b-3p, hsa-miR-557, hsa-miR-626, hsa-miR-513a-3p, hsa-miR-301b-3p, hsa-miR-130a-3p, hsa-miR-28-3p, hsa-miR-507, hsa-miR-581, hsa-miR-302d-3p, hsa-miR-632, hsa-miR-630, hsa-miR-19b-1-5p, hsa-miR-33a-3p, hsa-miR-539-5p, hsa-miR-4295,
hsa-miR-513c-5p, hsa-miR-877-3p, hsa-miR-301a-3p, hsa-miR-4294, hsa-miR-4320, hsa-miR-1304-5p, hsa-miR-708-3p, hsa-miR-302b-3p, hsa-miR-454-3p, hsa-miR-302f, hsa-miR-20a-3p, hsa-miR-195-3p, hsa-miR-3198, hsa-miR-142-3p, hsa-miR-586, hsa-miR-4288, hsa-miR-19a-3p, hsa-miR-522-3p, hsa-miR-1914-3p, hsa-miR-150-3p, hsa-miR-1279

microRNA set: FAM114A1
